Organism: Homo sapiens
Source: Harmonizome dataset GO Biological Process Annotations 2025
Set type: biological process
Association: gene-biological process associations from curated gene annotations
Measurement: association by literature curation

Genes (11):
- TBX1 (T-box transcription factor 1)
- MYOD1 (myogenic differentiation 1)
- ACVR1 (activin A receptor type 1)
- MYL2 (myosin light chain 2)
- MYOG (myogenin)
- TBX2 (T-box transcription factor 2)
- MEF2C (myocyte enhancer factor 2C)
- MYF5 (myogenic factor 5)
- MYF6 (myogenic factor 6)
- WNT3A (Wnt family member 3A)
- WT1 (WT1 transcription factor)

Gene set: muscle cell fate commitment
The process in which the cellular identity of muscle cells is acquired and determined. (Gene Ontology, GO_0042693)
Link: http://amigo.geneontology.org/amigo/term/GO:0042693
